Organism: Mus musculus
Source: Alliance of Genome Resources curated wild-type expression
Aspect: anatomical structure

Genes expressed here (59):
- Cd24a (CD24a antigen): (TS25, RNA in situ); (TS25, RNA in situ) PMID:21905163
- Pelo (pelota mRNA surveillance and ribosome rescue factor): (TS25, RNA in situ); (TS25, RNA in situ) PMID:21905163
- Pms2 (PMS1 homolog2, mismatch repair system component): (TS25, RNA in situ) PMID:23920106
- Cdh1 (cadherin 1): (TS25, RNA in situ); (TS25, RNA in situ) PMID:21905163; 1 more
- Sema3c (sema domain, immunoglobulin domain (Ig), short basic domain, secreted, (semaphorin) 3C): (TS25, RNA in situ)
- Rac1 (Rac family small GTPase 1): (TS25, RNA in situ); (TS25, RNA in situ) PMID:21905163
- Ctnnb1 (catenin beta 1): (TS25, immunohistochemistry) PMID:21936019
- Baz2a (bromodomain adjacent to zinc finger domain, 2A): (TS25, RNA in situ); (TS25, RNA in situ) PMID:21905163
- Axin2 (axin 2): (TS25, RNA in situ)
- Sprr1a (small proline-rich protein 1A): (TS25, RNA in situ) PMID:21905163; (TS25, RNA in situ)
- Dnmt3a (DNA methyltransferase 3A): (TS25, RNA in situ) PMID:21905163; (TS25, RNA in situ) PMID:23920106; 4 more
- Mbd4 (methyl-CpG binding domain protein 4): (TS25, RNA in situ) PMID:23920106
- Dnmt1 (DNA methyltransferase 1): (TS26, RNA in situ); (TS24, RNA in situ); 4 more
- Mlh1 (mutL homolog 1): (TS25, RNA in situ) PMID:23920106
- Tet1 (tet methylcytosine dioxygenase 1): (TS25, RNA in situ) PMID:23920106
- Itga6 (integrin alpha 6): (TS25, RNA in situ); (TS25, RNA in situ) PMID:21905163
- Wnt10a (WNT family member 10A): (TS25, RNA in situ)
- Wnt7b (WNT family member 7B): (TS25, RNA in situ)
- Wdr77 (WD repeat domain 77): (TS25, RNA in situ); (TS25, RNA in situ) PMID:21905163
- Tmprss2 (transmembrane protease, serine 2): (TS25, RNA in situ) PMID:21905163
- Kit (Kit proto-oncogene receptor tyrosine kinase): (TS25, RNA in situ); (TS25, RNA in situ) PMID:21905163
- Bmi1 (Bmi1 proto-oncogene, polycomb ring finger): (TS25, RNA in situ) PMID:21905163; (TS25, RNA in situ)
- Krt20 (keratin 20): (TS25, RNA in situ) PMID:21905163; (TS25, RNA in situ)
- Wnt4 (WNT family member 4): (TS25, RNA in situ)
- Grhl2 (grainyhead like transcription factor 2): (TS25, RNA in situ); (TS25, RNA in situ) PMID:21905163
- Lrp6 (low density lipoprotein receptor-related protein 6): (TS25, RNA in situ) PMID:21905163
- Tet3 (tet methylcytosine dioxygenase 3): (TS25, RNA in situ) PMID:23920106
- Esrrg (estrogen-related receptor gamma): (TS25, RNA in situ) PMID:21905163
- Mif (macrophage migration inhibitory factor (glycosylation-inhibiting factor)): (TS25, RNA in situ); (TS25, RNA in situ) PMID:21905163
- Twist2 (twist basic helix-loop-helix transcription factor 2): (TS25, RNA in situ)
- Smug1 (single-strand selective monofunctional uracil DNA glycosylase): (TS25, RNA in situ) PMID:23920106
- Msh2 (mutS homolog 2): (TS25, RNA in situ) PMID:23920106
- Apobec2 (apolipoprotein B mRNA editing enzyme, catalytic polypeptide 2): (TS25, RNA in situ) PMID:23920106
- Kdm1a (lysine (K)-specific demethylase 1A): (TS27, RNA in situ); (TS24, RNA in situ); 3 more
- Fgf9 (fibroblast growth factor 9): (TS25, RNA in situ); (TS25, RNA in situ) PMID:21905163
- Rnf187 (ring finger protein 187): (TS25, RNA in situ) PMID:21905163; (TS25, RNA in situ)
- Mbd2 (methyl-CpG binding domain protein 2): (TS24, RNA in situ); (TS26, RNA in situ); 2 more
- Krt14 (keratin 14): (TS25, RNA in situ); (TS25, RNA in situ) PMID:21905163
- Ilf3 (interleukin enhancer binding factor 3): (TS25, RNA in situ) PMID:21905163; (TS25, RNA in situ)
- Ptk2 (PTK2 protein tyrosine kinase 2): (TS25, RNA in situ) PMID:21905163; (TS25, RNA in situ)
- Tet2 (tet methylcytosine dioxygenase 2): (TS25, RNA in situ) PMID:23920106
- Itga3 (integrin alpha 3): (TS25, RNA in situ) PMID:21905163; (TS25, RNA in situ)
- Upk1b (uroplakin 1B): (TS25, RNA in situ); (TS25, RNA in situ) PMID:21905163
- Apobec3 (apolipoprotein B mRNA editing enzyme, catalytic polypeptide 3): (TS25, RNA in situ) PMID:23920106
- Rgs5 (regulator of G-protein signaling 5): (TS25, RNA in situ) PMID:21905163; (TS25, RNA in situ)
- Upk3a (uroplakin 3A): (TS25, RNA in situ) PMID:21905163
- Snai3 (snail family zinc finger 3): (TS25, RNA in situ) PMID:21905163; (TS25, RNA in situ)
- Chd2 (chromodomain helicase DNA binding protein 2): (TS25, RNA in situ) PMID:23920106
- Kremen1 (kringle containing transmembrane protein 1): (TS25, RNA in situ); (TS25, RNA in situ) PMID:21905163
- Eaf2 (ELL associated factor 2): (TS25, RNA in situ) PMID:21905163; (TS25, RNA in situ)
- Lrp5 (low density lipoprotein receptor-related protein 5): (TS25, RNA in situ); (TS25, RNA in situ) PMID:21905163
- Wnt3a (WNT family member 3A): (TS25, RNA in situ)
- Krt7 (keratin 7): (TS25, RNA in situ); (TS25, RNA in situ) PMID:21905163
- Dnmt3b (DNA methyltransferase 3B): (TS27, RNA in situ); (TS26, RNA in situ); 4 more
- Ror2 (receptor tyrosine kinase-like orphan receptor 2): (TS25, RNA in situ) PMID:21905163; (TS25, RNA in situ)
- Tdg (thymine DNA glycosylase): (TS25, RNA in situ) PMID:23920106
- Aicda (activation-induced cytidine deaminase): (TS25, RNA in situ) PMID:23920106
- Wnt16 (WNT family member 16): (TS25, RNA in situ)
- Ung (uracil DNA glycosylase): (TS25, RNA in situ) PMID:23920106

Structure: epithelium of sinovaginal bulb
The epithelium of sinovaginal bulb: (syn: epithelium of lower vagina, vaginal bulb epithelium, vaginal plate) (TS:24-TS:27). Krt14 at E17 is specific to the epithelial layer of sinovaginal bulb (Krt14 also present in urothelium of bladder, but absent from epithelial layer of upper vagina) (Abler et al, 2011).
Identifier: EMAPA:29058
Parent terms: is a female lower urogenital tract epithelium; part of sinovaginal bulb; part of epithelium of vagina
